microRNA set: GO0016337 cell cell adhesion
Species: Rattus norvegicus
Database: miEAA, miRWalk GO mature

microRNAs (3):
rno-miR-1-3p rno-miR-16-5p rno-miR-15b-5p
